CYTOR (Homo sapiens): relations recorded in MSigDB transcription factor motif sets

CYTOR has its expression controlled by BACH1; BACH2; CEBPA; ETS1; GABPA; GABPB2; JUN; LEF1; MAF; MAFG; NFE2; NFE2L1; SPI1.